GO term: Fc-gamma receptor I complex binding
Species: Canis lupus familiaris
Database: Gene Ontology annotations
Description: Binding to one or more specific sites on the Fc-gamma receptor I complex. The complex functions primarily as an activating receptor for IgG.
Identifier: GO:0034988
Parent terms: is a immunoglobulin receptor binding; is a protein-containing complex binding
Aspect: molecular function
Evidence codes: IEA electronic annotation

Genes annotated directly (1):
- FGR (FGR proto-oncogene, Src family tyrosine kinase): enables, IEA
